# cortical actin cytoskeleton organization

Organism: Dictyostelium discoideum
Source: Gene Ontology annotations
Aspect: biological process
Evidence codes: IBA biological aspect of ancestor; IDA direct assay; IEA electronic annotation; IGI genetic interaction; IMP mutant phenotype; TAS traceable author statement

A process that is carried out at the cellular level which results in the assembly, arrangement of constituent parts, or disassembly of actin-based cytoskeletal structures in the cell cortex, i.e. just beneath the plasma membrane.

Genes annotated directly (22):
- rasS (Ras GTPase): acts upstream of or within, IMP PMID:10652263
- forH (actin binding protein): acts upstream of or within, IGI with forA, forE PMID:30808751
- ctxA (actin binding protein): involved in, IGI with ctxB PMID:22114350; IEA
- csaA (cell adhesion molecule): acts upstream of or within, TAS PMID:15366765
- arcA (actin related protein 2/3 complex, 41 kDa subunit): involved in, IBA
- corB (WD-40 repeat-containing protein): acts upstream of or within, IMP PMID:20071332
- forE (actin binding protein): acts upstream of or within, IGI with forH, forA PMID:30808751
- napA (component of SCAR regulatory complex): involved in, IBA
- limD1 (LIM-type zinc finger-containing protein): acts upstream of or within, TAS PMID:12374734
- limF (LIM-type zinc finger-containing protein): involved in, IMP PMID:15962002
- forA (actin binding protein): acts upstream of or within, IMP PMID:26415699; IGI with forH, forE PMID:30808751
- rasB (Ras GTPase): acts upstream of or within, IMP (part of phagocytosis) PMID:27821733
- limC (LIM-type zinc finger-containing protein): acts upstream of or within, TAS PMID:12374734
- forB (actin binding protein): involved in, IGI with forG PMID:36897976
- ctxB (cortexillin II): involved in, IGI with ctxA PMID:22114350; IEA
- scrA (hypothetical protein): involved in, IMP (part of phagocytosis) PMID:27821733
- myoK (class I myosin): acts upstream of or within, IMP PMID:10652255
- rab21 (Rab GTPase): involved in, IMP PMID:15962002
- gefB (Ras guanine nucleotide exchange factor): involved in, IMP PMID:11102804
- forG (actin binding protein): acts upstream of or within, IMP (part of phagocytosis) PMID:27821733
- gpbA (G protein b): acts upstream of or within, IMP PMID:26890004
- mhcA (myosin II heavy chain): involved in, IDA PMID:16461463

Further genes annotated to more specific terms (11):
enlA, rgaA, DDB_G0267588, lvsA, DDB_G0289033, chcA, racE, gapA, arpC, arcB, talA

Identifier: GO:0030866
Synonyms: actin cortex stabilization; cortical actin cytoskeleton organisation; cortical actin cytoskeleton stabilization
Parent terms: is a actin cytoskeleton organization; is a cortical cytoskeleton organization
Child terms with annotated genes: actin cortical patch organization (2); actomyosin contractile ring organization (11)
